Organism: Homo sapiens
Source: ChEA3 tissue library, brain
Content: genes co-expressed with the factor in samples of this tissue

Co-expressed genes (300):
AC003005.4, E2F6P1, RPS20P31, RP5-882O7.1, HYAL1, PPIAP25, PNPT1, FEM1B, XAGE2, HSPA13, RP11-39H3.1, RP11-24P24.1, RP11-1264N5.1, PEX6, DUSP5P2, LRRC8B, AC133141.1, SLK, ACCS, EIF2AP4, ARRDC5, PJA2, ZMYND19P1, CDH20, AFF4,
ZDBF2, NDUFA3P3, AC093166.2, USP9X, NBEA, DDX17, WDFY3, ADGRA1, EIF4E2P1, DYNC1H1, TRIP12, CLTC, ATP5F1B, RTN4, G3BP2, ZMYND11, OR2B6, STK36, DIP2B, RLIM, TAOK1, LYST, ARHGAP21, SLC9A6, SPTAN1,
KIF5C, OPA1, ARHGEF12, SCRN1, ADD3, KIF1B, PLCG2, CFAP58, UNC13B, EIF4A2, LILRA1, PAFAH1B1, HUWE1, FAT3, PTPN11, EIF4B, GPR68, CLASP2, PRKAR1A, HERC1, KIDINS220, AP3M2, CDC50A, CEP170, SYT4,
CANX, STPG3, SORBS1, ZYG11B, AKAP11, UBR4, LRRC37A15P, SIPA1L2, PTPRS, PPARGC1A, NXPE1, DDX6, C1QTNF3-AMACR, AKT3, TRIO, TMEM170B, ABHD2, ATP6V1A, SERINC1, MAPK1, GTF2IP4, CAMSAP2, INPP4A, UBQLN1, ARHGEF2,
TMTC2, MRPS10P1, CTNNB1, ZMYM2, SCARB2, PTPRM, PPM1A, CACNA2D1, MGAT5, RP11-613H2.3, PIKFYVE, SMG1, FAM169A, SPTBN1, MAPK8, EPS15, MYO9A, EIF4G2, ATP9A, GPRASP2, MGAM2, ATRN, RAB6A, BIRC6, NR1D2,
ANK2, CHL1, AP2B1, LIFR, MTCO1P46, MYO5A, NEK11, RELCH, NSG2, BTBD1, ROBO1, PREPL, SCN3A, SGCD, SNRK, PDE4DIP, SACS, TRIM2, SYT11, SCGB1D5P, FAM90A1, MUPP, CDYL2, BCR, ATP2B1,
DCLK1, LMBRD2, BPNT2, TOP2B, TMED7, ATP2B4, NECAP1, HMG20A, WDR82, NR2C2, DGKI, DBIP2, DNAJC19P6, HIPK3, WDR47, CSRNP3, HSPA8, CSDE1, NOMO3, YOD1, RIMS4, TNPO1, GPRASP1, FAM199X, XPO1,
ZDHHC17, GLUD1, TSC1, ITGAV, ZNF275, CELSR3, PDP1, NF1, ATP2A2, SESN3, GSK3B, GXYLT1P3, TBC1D9, MAP2, JMY, FAM168A, MTPN, PCNX1, HECTD1, EXOC7, TMOD2, OPRK1, TM9SF3, SORCS3, CTB-14A14.2,
PARP6, LIMS4, ATXN1L, MBD1, MED13L, WASH5P, DYNC1LI2, ZFYVE9, PLSCR5, SEPTIN3, LSAMP, FGF14, CNR1, NOP9, RUSF1, MGAT4A, LONRF2, PPP2CA, PSD3, SMURF1, RP11-643G16.4, CPEB4, LPGAT1, DENND5A, SPAG9,
MPRIP, TBC1D14, BRAF, DCTN1, RP3-403A15.5, ACOX1, DOCK4, RUFY3, ISY1-RAB43, RP11-20I20.1, RP11-552E4.3, MAP4K3, XPR1, SPTBN2, NCKAP1, WDR26, ATP8A1, SGIP1, NEGR1, MATR3, PICALM, UBR5, HERC2, GNG2, PCDH1,
TRAK1, NRXN1, ZNF697, STXBP5, PTPRA, ERMARD, SEZ6L, CLIP4, RALGAPB, FAM8A1, KLHL24, SYT16, FRY, MARK1, RBFOX2, CNTN1, ATP2C1, HECTD4, VPS13D, CLASP1, H1-7, LRRTM2, BLTP2, PANK3, USO1,
SLC6A6, MADD, GRIA2, RABEP1, PSAP, CPD, BMPR2, GUCY1A2, NSF, NDFIP1, DPY19L2P2, PITPNC1, PLPPR4, DCTN5, ST8SIA3, NEO1, RAB3C, CERS6, MIB1, MYCBP2, C2CD5, RAPGEF2, LRPPRC, UBC, ITFG1

Transcription factor: ZNF304 (zinc finger protein 304)
